microRNA set: serotonergic neuron axon guidance
Species: Homo sapiens
Database: miEAA, miRPathDB GO Biological process mature

microRNAs (1):
- hsa-miR-26a-5p
